# KYSE-220

Organism: Homo sapiens
Source: Enrichr library DepMap WG CRISPR Screens Sanger CellLines 2019
Set type: genes whose CRISPR knockout reduces the fitness of a cancer cell line
Resource: https://depmap.org/

Genes (669):
XRN1 MRPS5 TRAIP DNMT1 MRPL55 PARL NUMA1 MIX23 WDR55 LENG8 UFL1 CSNK2A1 TFB2M TIMM22 PCMTD1 SLC25A5 TOMM20 CIT ZBED11 MCTS1 UQCRB PAPPA SOD2 RPL29 MYSM1
TCEAL3 MRE11 CNOT9 FNTB CNTNAP3B GAREM1 UQCRC2 BTF3 HSCB CYFIP1 DDX3X GLO1 KRTAP19-7 UFM1 GET1 MIS18A MBD3L3 ANLN MTHFD1 NDUFA3 PPP6R3 C12orf75 NXT1 MRGBP BRD7
PTMS RPL10 NDUFC1 NOC3L TMEM167A SKA3 CARS2 STMN2 RAP1B CRIPTO TM2D2 ZNF705D HSBP1 ZC3H13 SEC61B PLG RAD9A WBP1 C19orf53 TXNRD1 ACIN1 TMEM258 MRPL4 BRMS1 COX5A
MRPS33 XRCC4 RPS19BP1 ZRANB2 DNM1L KPNA4 PRB4 TOE1 USP30 THAP12 NDUFC2 SDHD RAB3GAP2 WDR7 AMY1B BARD1 ISY1-RAB43 INTS12 RILP EP400 PPIL1 MCPH1 USP1 ELP2 ATP5MC1
TRMT10C SARNP ARPC3 TAF2 KLF16 ZRSR2 ZNF486 ZNRD2 AP3B1 TBP VEZF1 TSEN2 MRPS12 GPRIN2 RAB41 MRPL57 KNTC1 TARS2 RNF103-CHMP3 DIDO1 ASH2L CCDC86 SUB1 TPI1 MAD2L1BP
SCARF1 ZNF212 PTDSS1 RIC1 RAB3GAP1 CTAGE9 MT1B CFLAR MRPL43 STAG2 COX20 CDCA5 TFDP1 USP7 PPP2R3C MRPS22 FRG2C MRPS18C NMT1 IMPDH2 PALM2AKAP2 BRCA1 MRPS28 TRIP13 SEC22C
ERVV-1 TIGD4 TAF1D GOT2 YWHAE MMS19 POU5F1 DNAJC11 RAB18 CAB39 FTSJ3 UVRAG SNRNP48 SASS6 SDHB RPP25L CYCS BZW1 APIP PRDX2 CYB5R4 RGP1 COX7C ATP5PD ASCC3
VPS52 TYMS POLR1E SUPT4H1 PPP4R2 BUD13 LCE3D ICE2 SNRPC USP8 NAE1 KRTAP19-6 CCAR1 MRPS26 TEFM NDUFA9 YIPF3 FUBP1 ATP5MGL DSTN KMT5A ARHGAP11A FDPS VPS50 HUS1
ARFRP1 BMPR1A ACLY KRT83 ACACA COG4 TFAM ACTR1A RGPD2 SRP14 CDCA2 MRPL11 POTEE TRA2B MRPS35 HMGB3 PPRC1 FTCD BTAF1 ATL2 EIF4G1 GRAP ZMAT5 ESCO2 ZNHIT6
RBM10 DROSHA SPIC NDUFAB1 ZNF574 IFT81 BRAT1 FNBP4 HSPA13 CTPS1 USE1 RGS13 TUBB4B HCCS RCN2 MED12 DDX51 GTF3C4 RSPH10B CUL2 MATR3 LGALS9C UQCR10 AKTIP DHODH
DNAAF10 GTF2IRD2B RBM45 GTSE1 ENO1 ADAR PPP6C RGPD4 DLAT PRKRIP1 MRPS11 VBP1 KRT8 NACA PDCL3 RALBP1 INO80B PKN2 KAT2A CWC25 DHX33 LARP7 HSD17B12 PDCD5 PCNP
VCX2 DCTN1 MRPL45 POLRMT FAM133A SHQ1 NOP53 MRPS18A UBE2S MRPL10 GPR176 SCAF1 NDUFB10 ZNF404 NOC4L TBC1D20 RAB10 TRAPPC13 H3C11 ANO3 PTP4A1 MAGEA2 PIK3R4 SVBP TIMM17A
C7orf57 STN1 RLIM MTFMT TRNAU1AP ZNF658 PPP2R2A POLR2M PIK3CA XRCC2 ZNF141 MYBL2 HIGD2A DEFB129 SMCHD1 GTF2H3 PPP1CA MAU2 CEPT1 SMARCA4 NFYB HNRNPA1 COG8 POU5F1B CMTR1
NELFE PAPOLA TELO2 CEP57 MED8 LYPLAL1 HGS RPRD1B DAP CBLN2 TENT4B FIS1 BAG4 CCDC12 ATP5PF UMPS UQCRQ ATP5PB MRPS16 WAC NOP2 SYT15 SCG5 TUFM STIL
DEFB103A OIP5 SHOC2 RPL36AL OGDH GPHRA CPSF4 FAM133B TAF8 ANKMY2 FCGR1A IDH3A INTS10 APC GATB MTIF2 SLC19A2 PLA2G10 NFYA MRPL47 MYH9 OCM2 TNPO1 ANKRD65 DNLZ
GPATCH1 CAD CDK12 NDUFA10 MLST8 GET4 VHL GEN1 PRP4K GEMIN2 DIS3 MRPL44 AKR1D1 TXNDC9 ATP5MF NDUFB6 MRPL23 COX19 NANP COG1 MRPL54 GLE1 CARM1 ACAP2 YY1
RRAGA FAM168A PNISR AGAP6 QRSL1 DNAJB6 MTG2 KIF14 CCDC137 MRPS24 CUL1 DNAJA1 SRPRB DYNLL1 MBTPS1 SPRR1B SMIM3 CELSR2 HNRNPF TPRKB CT83 PFN1 EDF1 RAB6A CROCC
NAF1 PFAS UBA5 NDUFA11 RDX NBAS TRIM61 EEF2KMT MRPS31 CCDC174 MED26 BANK1 RPAIN NOP9 AKIP1 CCNL1 TRIP12 RBM28 NSMCE2 VPS53 TRIM48 CENPT PRCC YARS2 SART1
PRPF39 CATSPER1 EGFR CIAO2A ALG5 NHLRC2 NDUFB7 ZNF674 CFAP20 SUCLA2 PSMF1 MRPL40 SNRPA UFC1 PPAN-P2RY11 ZNF559 UQCRC1 POLR1D MRPL39 IDI1 AHCYL1 ACTR3 SEC16A NDOR1 BIRC6
SLC25A41 MAP1LC3B UBA3 SHLD2 NRDC CFL1 DRD5 PFDN1 PRR3 CLASRP PDHA1 IGLON5 MRPS2 FRG2B RPL26L1 PPP2CA ACTB ITM2B SUGT1 ETFRF1 COXFA4 MRPL18 ATAD1 CWF19L2 LCE2B
MYRF NASP CHCHD3 IGF1R RANBP2 FAM25A SOX2 RSPH10B2 NHERF4 AIFM1 C1D LEMD2 WDR73 MORN2 SSBP3 ISCA2 NFRKB AIRIM ANKRD18A RWDD4 PSG2 GAPDH SKAP2 PRDM10 CNOT2
H2BC5 CSTF1 WARS2 RRP36 HEPN1 C22orf46P UBE2H SLC4A7 SPATA31A3 EAPP MRPS34 CAMLG WDR24 TADA2B H2AC4 TTC4 ALDH9A1 MRPL17 TIMM23 MRPL37 SLC39A10 MPHOSPH6 COG3 MKLN1 PPP1R15B
NDUFB1 MMGT1 ZNF705G ERCC6-PGBD3 EEF1G GART MRPL28 EXOSC10 MRPL48 SCGB1C1 FAR2 KERA RSPH9 OSBP NELFA POTEG NUP35 NDUFS5 HYOU1 PA2G4 SHLD1 SFSWAP PRAC1 MED25 TRIM37
VPS13D KANSL1 CEP295 VTI1B ISCA1 FAM9A ATP5PO UPK3BL1 GMNN ZFC3H1 GAR1 HNRNPM TAF13 FANCI VRK1 RPN1 TACC3 NDUFA8 COQ4 TUBG2 CTU2 FBXO11 ADHFE1 RNASEK CTU1
MRPL30 TAS2R46 PELO ZCCHC7 BCS1L HAPSTR1 PGK1 INTS5 ARMC5 TUBE1 ADAM2 ZNF730 API5 POT1 PTPN20 KRTAP12-4 EIF1AY NDUFA6 ZNF98 DLST ALG13 PDCD6 PIP5K1A HLA-DRB1 ATF4
KAT5 HNRNPCL1 GET3 SLC25A51 METAP1 ATP5F1C ARPC2 DCAF15 SUMO2 FAM91A1 LIMS4 GFER CD3D GLRX5 TRPM7 LTF ZMAT2 SLC7A1 ENAH TMEM216 H2AC25 CNOT1 LHFPL4 CEP44 ZNF501
EAF1 WNK1 CAND1 DDX11 ELOF1 HEXIM1 ZNF431 MUC20 ELP5 URM1 PIK3C3 UTP3 PAXBP1 H2AC12 ING3 MRPL20 MNAT1 TADA3 LSM10
